T follicular helper(Tfh) cell, Lymphoid tissue
Homo sapiens, CellMarker 2.0

Cell Ontology: CL:0002038
Papers: T follicular helper cells in human efferent lymph retain lymphoid characteristics. The Journal of clinical investigation 2019 (PMID 31264971)
Tissue: Lymphoid tissue
Condition: normal

Marker genes (3):
- CCR6 (C-C motif chemokine receptor 6): experiment (PMID 31264971)
- CXCR3 (C-X-C motif chemokine receptor 3): experiment (PMID 31264971)
- ICOS (inducible T cell costimulator): experiment (PMID 31264971)
